Gene set: Ras GTPase binding (GO:0017016)
Species: Drosophila melanogaster
Database: FlyEnrichr library GO Molecular Function 2018
Set type: genes annotated to a Gene Ontology molecular function

Genes (91):
BicD, ca, Golgin97, CG1116, CG12241, CG1695, CG17883, CG18659, CG31064, CG32485, CG4041, CG42390, CG42795, CG4645, CG5916, CG6607, CG8155, CG8578, CG9590, cno, Crag, dia, ema, Evi5, Fife,
GAPcenA, GAPsec, garz, Gas8, GCC185, GCC88, GEFmeso, GM130, Gmap, Golgin104, Golgin245, Golgin84, hook, IKKepsilon, l(2)gl, Lrrk, Magi, mbt, nuf, Nup358, Nup50, Pak, par-6, pbl, PDZ-GEF,
Pi3K68D, plx, prd1, Rab3GAP1, RacGAP84C, RanBP3, RanBPM, rau, Rbpn-5, Rgl, RhoGAP18B, RhoGAP68F, Rich, Rim, Rip11, Rlip, RN-tre, rod, Rph, sau, Sbf, Sec15, Sec16, Sec5, spartin,
Spec2, spri, tamo, tbc, Tbc1d15-17, TBC1D16, Tbc1d22, TBC1D5, Tbc1d8-9, Tmf, Tomosyn, Vps35, Vps39, Vps52, wkd, Zw10
